Gene list: PMC8896392-12964 2022 823 MOESM6 ESM.xlsx-ARAF-ARAF ARAF
Species: Homo sapiens
Database: Enrichr library Rummagene kinases
Study: PMC8896392
Set type: gene sets mined from supplementary tables of open-access papers
Resource: https://rummagene.com/

Genes (10):
- RRAS (RAS related)
- RRAS2 (RAS related 2)
- STAT1 (signal transducer and activator of transcription 1)
- CTNNB1 (catenin beta 1)
- YWHAZ (tyrosine 3-monooxygenase/tryptophan 5-monooxygenase activation protein zeta)
- APC (APC regulator of Wnt signaling pathway)
- PIK3R1 (phosphoinositide-3-kinase regulatory subunit 1)
- HRAS (HRas proto-oncogene, GTPase)
- YWHAG (tyrosine 3-monooxygenase/tryptophan 5-monooxygenase activation protein gamma)
- ETS1 (ETS proto-oncogene 1, transcription factor)
